Organism: Danio rerio
Source: Gene Ontology annotations
Aspect: biological process
Evidence codes: IDA direct assay; IMP mutant phenotype

Genes annotated directly (2):
- hoxb1a (homeobox B1a): acts upstream of or within, IDA PMID:17651720; IMP PMID:17651720; IMP PMID:29496480
- hoxb1b (homeobox B1b): acts upstream of or within, IMP PMID:29945667

Further genes annotated to more specific terms (2):
cyp26b1, cyp26a1

GO term: rhombomere 4 development
The process whose specific outcome is the progression of rhombomere 4 over time, from its formation to the mature structure. Rhombomeres are transverse segments of the developing rhombencephalon. Rhombomeres are lineage restricted, express different genes from one another, and adopt different developmental fates. Rhombomeres are numbered in anterior to posterior order.
Identifier: GO:0021570
Parent terms: is a rhombomere development
Child terms with annotated genes: rhombomere 4 morphogenesis (4)
